# Bleeding ulcer

Organism: Homo sapiens
Source: Enrichr library DisGeNET
Set type: genes associated with a disease
Resource: https://www.disgenet.org

Genes (11):
AGT IL1B ACE CHST2 EEF1A2 ATP4A MT-CO1 BCL2 SLCO1B1 ATP12A PTGS1
